Organism: Homo sapiens
Source: MSigDB 2026.2.Hs, BioCarta pathways

Members (17):
C3, ITGA4, CXCL8, ITGAL, KNG1, IL6, C5, VCAM1, SELP, ICAM1, IL1A, TNF, C7, ITGB1, SELPLG, ITGB2, C6

Gene list: BIOCARTA_LAIR_PATHWAY
Cells and Molecules involved in local acute inflammatory response. Inflammation has several distinct components, including the localized response at the site of tissue injury or infection. Tissue injury stimulates the release of inflammatory signaling molecules such as bradykinin. Bacterial infection stimulates an immune response in several ways. Bacteria that are phagocytosed can activate macrophages, causing the release of inflammatory cytokines such as IL-1, TNF, and IL-6. Bacteria can also activate the complement cascade through either the antibody-mediated pathway (classical pathway) or the alternative complement pathway. In extravascular tissues, cells that respond to infection or injury include macrophages and mast cells. Macrophages and other immune cells secrete chemokines that recruit leukocytes from the circulation to the site of inflammation. Mast cells release histamine, prostaglandins, and leukotrienes that act as chemokines, increase vascular permeability, and act on the vascular endothelium to increase tissue recruitment of leukocytes. Chemokines can recruit leukocytes or lymphocytes out of the blood stream into tissues and make blood vessels more permeable. Leukocytes are activated by inflammatory signals to express adhesion molecules that cause them to interact with the vascular endothelium, penetrate the endothelial wall and migrate into the extracellular space of tissues. The combined response of immune cells and signaling molecules at the site of inflammation induces swelling, activation of immune cells, and clearance of potential infectious agents. Chronic inflammation can however also lead to tissue damage in conditions such as arthritis, in which anti-inflammatory drugs act on various steps in inflammation to prevent disease.
